SST+ CCNJL+ Layer 1-2 GABAergic Neuron CL0000617
Homo sapiens, Enrichr library Azimuth Cell Types 2021

Set type: marker genes of a cell type
Resource: https://azimuth.hubmapconsortium.org/

Genes (10):
- SST (somatostatin)
- MYO5B (myosin VB)
- DKK2 (dickkopf Wnt signaling pathway inhibitor 2)
- TMEM132C (transmembrane protein 132C)
- CMTM8 (CKLF like MARVEL transmembrane domain containing 8)
- ALCAM (activated leukocyte cell adhesion molecule)
- ALK (ALK receptor tyrosine kinase)
- CCNJL (cyclin J like)
- ERBB4 (erb-b2 receptor tyrosine kinase 4)
- CALB1 (calbindin 1)
